Organism: Schizosaccharomyces pombe
Source: PomBase single-locus phenotype annotations

Genes whose perturbation gives this phenotype (2):
- egt1 (ergothioneine biosynthesis protein Egt1): egt1+ (wild_type, Overexpression, Substance quantification) PMID:24828577
- cwh43 (glycosylceramide biosynthesis protein): cwh43-G753R (amino_acid_mutation, Not assayed or wild type, Other) PMID:30072439

Phenotype: increased cellular hercynine level during vegetative growth
A cell phenotype observed in the vegetative growth phase of the life cycle in which the amount of hercynine (N(alpha),N(alpha),N(alpha)-trimethyl-L-histidine) measured in a cell is higher than normal.
Identifier: FYPO:0003518
Synonyms: increased cellular N(alpha),N(alpha),N(alpha)-trimethyl-L-histidine level; increased cellular trimethyl-histidine level during vegetative growth; increased cellular trimethylhistidine level during vegetative growth; increased hercynine level during vegetative growth
Parent terms: is a increased level of substance in cell during vegetative growth
